Organism: Homo sapiens
Source: Harmonizome dataset ENCODE Transcription Factor Binding Site Profiles
Set type: transcription factor binding site profile
Association: gene-transcription factor binding site profile associations by binding of transcription factor near transcription start site of gene in cell line
Measurement: transcription factor DNA-binding by ChIP-seq

Genes (983):
IPO4, LOC643770, VAMP5, CHST13, SCMH1, PLIN1, ABAT, AFMID, SNX24, CAMTA2, HPN, PCGF5, JUND, TANK, HSD17B11, EGLN1, TSGA10, GLTPD2, SERTAD2, SGO2, NEMP2, SPRED1, ARSB, MYADM, ARHGEF16,
SERPINF2, SACK1G, C3, MOB4, LOC100499194, IARS1, SEC14L4, UCKL1, TRIM15, HNMT, SLC51A, SLC25A33, SNORD110, TMEM181, MIR4505, GDF15, ZDHHC14, NBR2, CEBPA, TOMM40L, DSTN, DCAF8, FAM117B, GALC, NFATC3,
HNF4A, TLE1, DNMBP-AS1, MIR1292, RETSAT, DCUN1D2, TGFB1, HPCAL1, MLLT10, PIEZO1, RGL1, SPATA2, POFUT3, SLC9B2, ABCA1, FBXO11, TMEM140, APOF, ARFGEF2, PCGF2, OSER1, C8A, PLSCR1, NCDN, MIR4792,
PDXDC1, AUNIP, STX16, EEF2K, GSE1, PART1, HNF1A, VPS9D1, MIR4429, LURAP1L, SKIDA1, BCL2L2-PABPN1, IGF2BP3, SUPT3H, FAM169A, COBLL1, ACTG1, MIR375, IST1, MIR100, FANCL, FABP5P3, TBXAS1, PVALEF, TMEM51-AS1,
MIR146B, SPATS2L, DRG2, WWP2, USP4, SOS1, GCKR, ZFP36L1, ACTR3B, LSM14B, ENTPD8, KLHL5, AGT, NUP153, ZC3H12D, ATP1B1, DEK, PRNP, TRIP12, GCLC, C8B, ATXN1, ERBB3, MIR26B, ANKRD28,
SERPINB1, PTPRG, AIG1, SNX16, MIR2277, DIAPH1, STMN3, MRPL23-AS1, ARG1, RNASE8, SMC3, FOXA1, TMEM167B, MIR1915, DNPEP, CDC42BPA, AURKA, FAM177A1, ANO6, FOXQ1, TM4SF1, TF, SLAIN2, EPS8L2, BHLHE40,
UQCC4, VEGFA, CAPG, H6PD, ALDH3A2, RBFOX2, CITED2, NTAQ1, NEK2, MIR484, LOC81691, OSBPL11, WDR74, CCND1, MIR3190, MIR3648-1, MIR3150B, LBX2, FOXP1, MIR4729, DRAM1, AOC4P, NSD3, PHLDA1, TMEM51,
NRSN2, POLD3, LRRC59, KLF3, CSTF1, UNC93A, ZNF839, CS, ABHD12, ARPC5, TUBB2A, CTNNB1, CTCF, XRN2, AFP, FZD4, FRMD8, ARHGDIA, DAP, PCM1, BEND6, RNU11, SMPD1, RNU4ATAC, LINC00242,
LAMP1, JARID2, SH3RF2, BARHL1, ZNF555, EARS2, EIF5B, NR2F1, GRB7, LOC100506746, WTAP, MARCHF8, DDIT4, H1-0, PXK, CXCL17, PIGU, CST5, LOC646762, PHACTR4, NFE2, CFAP97, CP, ZFP91, GOLGA7,
PIK3R1, RAD54L, MET, POLI, MRPS26, OSBPL6, MIR4437, APOH, MANSC1, MYL6B, TIPARP-AS1, RAP2B, TCIRG1, ZNF860, MTDH, FRMD3, VIL1, MBD5, IER3, COXFA4L3, ORMDL3, MIR3678, YPEL5, LINC01011, CFLAR,
TSPAN8, ISOC1, ZNRF2P2, NRSN1, CRLS1, TMEM170B, KCNB1, STXBP6, DCBLD1, UGDH, PAH, TBX4, CYREN, SLC22A9, ZMIZ1, BLTP3B, NCOA4, STAT6, ATR, REV1, PLA2G2E, FKBP14, SLC29A4, PRR35, NAGPA,
SLC2A3, HNRNPD, MIXL1, DCAF11, ASF1A, MTF2, ERI2, PRELID2, SPRED2, DKK1, H4C2, FBXO32, SERPINA1, MBLAC2, TXNDC9, KRTAP3-1, MLXIPL, MAF, MIR554, SDCBP2, FBXO36, A2M, ST6GAL1, SOAT2, GSTA2,
BCL3, LOC100506368, IDH1, SP5, TNS3, LRIG1, CCDC90B, ZNF503-AS2, RRBP1, FBXO48, MIR3191, CCNA2, HELZ, ANXA5, BPIFB2, ADGRL1, MIR3651, HECTD1, PHAF1, VMO1, TMEM45B, LINC00479, SUN2, CFAP210, MAT1A,
TRAF3IP2-AS1, CCL20, PLXNB1, CRIPTO, ASGR1, EBAG9, ABCC2, CCN2, DZIP3, TBX6, ARPC1B, ASGR2, GTF3C3, TNRC18, HEXIM1, FZD5, PTPN12, PSMA6, SEPTIN10, FGL1, GOLT1A, SLC17A2, APOB, RSRC1, NAB2,
ST3GAL2, ANKRD37, ZNF572, FAM161A, ACTN4, TTLL4, MTMR12, INPP5F, STX2, TMC7, FAM227B, GLS, EIF6, HAS3, PALM, GRB2, EVA1A, CCDC50, TSPO2, RNASET2, RAD18, HMGB1, ELOVL2, PEX13, SASH1,
RFC1, TMBIM1, PERP, LEAP2, MIR1538, TTR, PNPT1, SIAH2, ZNF778, GALNT2, PGC, TBL1X, TMEM82, ERRFI1, AGBL5, DSP, LINC00112, ITGB1BP2, HAAO, TP53INP2, USP12, EIF5A2, HNRNPUL1, ZC3H15, DRG1,
CDKN1A, LMTK1, SLC25A20, REPS1, HTR5A, CTDSP2, MDC1, THADA, SERPINB6, BBS9, INHA, CABIN1, CPPED1, SYNJ2, FOXA2, GSR, KRT8, SERPINF1, VIRMA, MIR130A, ZNF700, P4HA1, NARS2, CHGB, MIR7-3,
AMOTL2, KAT6A, TLE3, MRPL2, MIR4470, FOSL2, RNF43, STRN, CYB5A, ZNF688, UGT2B7, NR0B2, MGST2, SMARCA1, MIR3622B, AMPD2, PIGF, PPID, HDIP1, RALGAPA1, FUT5, VTA1, HUS1, RTKN, CARHSP1,
GPRC5C, MTPAP, FKBP10, FXN, ACSL5, SNORA84, CYP27A1, LOC728730, CD302, MIR30C1, HSD17B4, KLF6, KYNU, CLU, UBE2R2, P2RX6, ZKSCAN2, PRM1, PALM3, SOCS7, PYGL, PLCXD1, DNAJB3P, SPTBN1, NDUFAF4,
CDC42EP4, APOC3, UGT2B4, APOL1, LCAT, PHF8, ATF6, WDFY1, PEX3, STC2, SUN5, CCDC162P, KIF16B, MIR3687-1, TATDN1, DGKD, FBXO44, SERPINA10, WDR31, MIR181B2, MIR3193, SLC7A6, PHOSPHO2-KLHL23, LAMB2, ZNF276,
SEPHS2, GREB1, LOC145837, ACOX1, TSLIG2, HOXD1, CBX2, CSNK1E, ALDH5A1, KIAA1586, APOA2, TENT5A, SH3PXD2A, SLCO2A1, DGAT1, CILK1, C6orf120, DDI2, GSTA4, VTN, BATF2, FNDC4, TEN1, LOC391322, SLC39A3,
SCARNA27, ANGPTL1, XKR7, IRF2BP2, CMTM6, SH3YL1, PPP1CB, AP1S3, ZDHHC4, SLC7A5P1, TMCO6, SLC20A1, ZMYND8, SRRM3, PSMD9, MMP15, RAB17, PDLIM2, RDX, HEBP2, PTBP3, NR1D1, UTS2B, PUS10, TMEM184A,
STX16-NPEPL1, NFAT5, DNAJC5, INTS12, YAP1, PLEKHA8, LOC100286922, GAL3ST2, AGXT, RAD23B, GDPD5, SCN9A, ROCK2, PUM3, LGALS8, IL13RA1, FABP1, MIR7-3HG, PITX2, MARF1, CDT1, HES1, SARM1, SLX4, C1orf159,
RIN2, CRIPT, QPRT, FYB2, TEAD1, C5, HSPE1-MOB4, MBL2, SNORD121B, LIN54, PTPN18, TEN1-CDK3, NAB1, CD164, SLC7A5, DCUN1D3, FAM8A1, C1GALT1, UTP14C, RHBDF2, SELENOP, IQGAP2, ACOX2, CTNND1, HMOX1,
NBR1, AKAP1, TAF3, CERCAM, LNPEP, ORC4, ZFP91-CNTF, CCDC148, PLEKHA8P1, GAMT, SERPINA11, RAB14, SLC51B, MT2A, NKD1, AKAP19, KLB, ABCC3, SEC23A, ELOVL6, KDM3A, RGN, RNF128, MAP3K8, BAZ1A,
RAPGEF1, TRAPPC9, AJUBA, DLG1, CPSF4L, DTWD1, ADH6, APLF, SLC25A51, CBFA2T2, LPXN, HAL, STAT5B, CYB5R4, KXD1, CENPU, BEND3, UGP2, CCDC38, ARHGEF12, TTC5, LOX, HSPD1, ASAH1, TREML1,
ADGRG6, GNG4, WWC2, PAK4, SAXO2, AHCY, EDC4, AMBP, SOWAHC, YWHAB, RNASEH1, IL27, RESF1, FKBP7, TIAL1, YJU2, DNAJC22, SLC22A23, CCNC, INAVA, PFN4, RRM2, MON1A, MDM2, KDM7A,
KIF20B, ING3, NDRG2, E2F5, F5, CIP2A, KPNA7, UBFD1, CPLX2, FYTTD1, PACSIN3, NDUFB9, GDI2, BCAP29, ABCB6, TXLNA, IFT38, MRPL38, SOX13, FLJ37201, SSUH2, EFNA1, IRF2, FGA, F2,
PIM1, CCDC57, PLEKHM3, INSIG2, ITIH1, SMARCC2, SCRT2, VSNL1, RIPK4, PANK1, TNFRSF21, SEMA4G, TMEM263, PDE4D, SNORA17A, ELMOD3, SLC9D1, SLC25A13, RRM2B, USPL1, SERPINE1, NEIL3, PRODH2, BCL2L2, RTN4,
HPS6, METTL21A, TAF4, UBA52, RBMS1, STAT3, FBXO5, ETV4, MTIF2, ATP5MGL, LPGAT1, SULT1E1, DHRS3, TMEM212, F7, ASPH, PLEKHA3, CNKSR3, CXCL2, DPY19L2P3, MISP, B4GALT1, DUSP16, ST3GAL5, LONRF3,
FAHD1, DCAF5, TK1, SPRING1, OSBPL10, MIR3682, SPHK1, KIF18B, TLE6, AHSG, MOGAT3, GSTA7P, YTHDF2, PKP4, TXNDC11, NRBP1, ZNF184, P3H4, CMTR2, RPP14, TINAGL1, SMAD6, RNF213, NOP56, ZNF503,
RNFT2, NGEF, ARRB1, WWC2-AS2, SPOP, EDC3, TCAF1, LINC00222, TMEM242, NFE2L2, DRAP1, RASSF10, MNX1, CUEDC1, MIR1915HG, ZCCHC3, KDELR2, IGF2BP1, MRPS23, ZNF292, LINC00862, ZHX2, HINT1, BAZ2B, ZNF827,
NIT2, NOTUM, SYT17, CLUHP3, COX20, APOA5, WDR27, RPL27, ANKRD31, VPS54, THAP9, SNHG7, ASXL1, MMAA, LOC100288846, NPAS4, C1orf220, KCTD18, FRS2, CPOX, EXOC3L4, HPCA, PKN3, NR1H4, MIR629,
NQO1, SMARCD2, NDE1, CERS4, GLI4, INHBE, NDUFC2, LOC728743, ABI2, KLC4, FTL, HPD, CARINH, PLA2G12B, PCK1, LOC100129046, BRCA1, KIAA0319L, MIR4734, FGF19, HPX, EPB41L5, FAM186A, ZNF77, SLC20A2,
RBL1, E2F6, DIPK1A, DUSP1, STEAP2, LYRM1, AFF1, SLC25A45, C11orf91, PHYHIPL, TIGD2, POLR3G, METTL9, INSM2, B3GALT1, SNORD48, CCDC106, TDRD7, SLC7A5P2, DAGLB, SMYD2, RNF103, ANXA9, TIPARP, SNORD17,
MIR3142, NFKBIA, MAPK8IP2, C11orf68, MATN3, RANBP9, ZNF710, BCL2L11, ID1, GRK5, ZNF783, CEBPB, VDAC1, DPP4, CES1, URGCP-MRPS24, AURKB, ANGPTL8, LGR5, NDUFS7, BIRC2, MLLT6, ZFAND2B, PABPC4, UPK3A,
SLC1A4, CYP3A43, SNHG32, KRT18, TAOK3, GPT2, ZBTB7B, SLC71A1, BLCAP, LOC100131496, REV3L, DDHD2, SOX18, GSTO1, VASN, NDUFC2-KCTD14, SLC30A10, BDH1, RAB42, OBSL1, STOM, ADAT2, CNP, SKIL, ARID3A,
MIR3622A, TCF7L2, TGFBR2, SIRT5, LIMS1, AXIN2, PTGR2, RUBCN, FBXO2, ALDH4A1, SALL1, RCOR3, EPOP, FAM3C, SRI, TRIB1, KCTD11, HEATR5A, DHCR24, SNORC, UNC5CL, APOA1, SLC45A4, MED23, LIPT1,
LMNB1, CCDC86, GSTCD, DTX4, FHOD1, FAHD2A, MTUS1, HIGD1A, HIPK2, MIS18BP1, BCL2L1, KMT2C, CYP7A1, FRA10AC1, MIA2, GNS, MAP4K3, MARCHF4, ASAH2, ANKRD40, FLJ42351, ZFP36L2, TTI2, MIR3189, PHOSPHO2,
COL27A1, HSPE1, SCFD2, HAGH, KIF22, EFL1, LASP1, S100P

Gene set: HDAC2_HepG2_hg19_2
